translational readthrough
Saccharomyces cerevisiae S288C, Gene Ontology annotations

The continuation of translation beyond a stop codon by the use of a special tRNA that recognizes the UAG and UGA codons as modified amino acids, rather than as termination codons.

Identifier: GO:0006451
Parent terms: is a translational elongation; is a regulation of translation
Aspect: biological process
Evidence codes: IEA electronic annotation; IGI genetic interaction; IMP mutant phenotype

Genes annotated directly (5):
- MTQ1 (S-adenosylmethionine-dependent methyltransferase): involved in, IGI with COX2 PMID:16321977
- RPS25A (40S ribosomal protein eS25 RPS25A): involved in, IMP PMID:39806023; IEA
- RPS25B (40S ribosomal protein eS25 RPS25B): involved in, IMP PMID:39806023; IEA
- RPS30A (40S ribosomal protein eS30 RPS30A): involved in, IMP PMID:39806023
- RPS30B (40S ribosomal protein eS30 RPS30B): involved in, IMP PMID:39806023
